HMDB Metabolites of Enzymes
Organism: Homo sapiens
Source: Harmonizome
Biomolecular interactions between metabolites and proteins, such as processing enzymes, curated from literature

Cob(I)yrinate a,c diamide: MMAB
  A cobyrinic acid a,c diamide that has formula C45H61CoN6O12. (Chemical Entities of Biological Interest Ontology, CHEBI_28531)
CL(20:4(5Z,8Z,11Z,14Z)/20:4(5Z,8Z,11Z,14Z)/18:2(9Z,12Z)/16:0): APOH, CRLS1, LCLAT1
Levobupivacaine: CYP1A2, CYP3A4, SCN10A
Risedronate: FDPS, PTGS2
Dabigatran etexilate: ABCB1
Pargyline: MAOA, MAOB
Alcaftadine: HRH1
Polythiazide: SLC12A3
Vapreotide: SSTR2, TACR1
Phendimetrazine: ADRA1A, ADRA1B, SLC6A2
Trisalicylate-choline: PTGS1, PTGS2
Ridogrel: TBXA2R, TBXAS1
Valdecoxib: CYP2C9, CYP3A4, PTGS2
Ropivacaine: CYP1A2, CYP2B6, CYP2D6, CYP3A4, SCN10A
  The piperidinecarboxamide obtained by the formal condensation of N-propylpipecolic acid and 2,6-dimethylaniline. (Chemical Entities of Biological Interest Ontology, CHEBI_60802)
Campesterol: DHCR24, HSD3B2
Alclometasone: CYP3A4
  A prednisolone compound having an alpha-chloro substituent at the 7-position and an alpha-methyl substituent at the 16-position. (Chemical Entities of Biological Interest Ontology, CHEBI_53776)
Phenylacetyl-CoA: ESCO1, GLYAT
  An acyl-CoA that results from the formal condensation of the thiol group of coenzyme A with the carboxy group of phenylacetic acid. (Chemical Entities of Biological Interest Ontology, CHEBI_15537)
Everolimus: CYP3A4, MTOR
Azatadine: CYP3A4, HRH1
Moricizine: SCN5A
Sucralfate: EGF, FGF2, FGG
Chloropyramine: HRH1
S-Methylmalonyl-CoA: ECHDC1, MCEE, PCCA, PCCB
  The (S)-enantiomer of methylmalonyl-CoA. (Chemical Entities of Biological Interest Ontology, CHEBI_15466)
Clobetasol: CYP1A1, CYP1A2
  16beta-Methylpregna-1,4-diene-3,20-dione bearing hydroxy groups at the 11beta and 17alpha positions, fluorine at position 9, and a chlorine substituent at position 21. It is used as its 17alpha-propionate ester to treat various skin disorders, including exzema and psoriasis. (Chemical Entities of Biological Interest Ontology, CHEBI_205919)
CL(20:4(8Z,11Z,14Z,17Z)/20:4(5Z,8Z,11Z,14Z)/18:2(9Z,12Z)/16:0): APOH, CRLS1, LCLAT1
OPC6-CoA: ACAA1, ACOX1, ACOX3
  An organic molecule that has formula C37H60N7O18P3S. (Chemical Entities of Biological Interest Ontology, CHEBI_80452)
Dihydroergotamine: ABCB1, ADRA2A, CYP3A4, HTR1B, HTR1D, HTR2B
  Ergotamine in which a single bond replaces the double bond between positions 9 and 10. A semisynthetic ergot alkaloid with weaker oxytocic and vasoconstrictor properties than ergotamine, it is used (as the methanesulfonic or tartaric acid salts) for the treatment of migraine and orthostatic hypotension. (Chemical Entities of Biological Interest Ontology, CHEBI_4562)
Phytanoyl-CoA: ACSL1, CRAT, PHYH
  The S-phytanoyl derivative of coenzyme A. (Chemical Entities of Biological Interest Ontology, CHEBI_15538)
LysoPE(22:4(7Z,10Z,13Z,16Z)/0:0): ENPP2
Levetiracetam: ABCB1, ABCC2, CACNA1B, SV2A
